Organism: Macaca mulatta
Source: Gene Ontology annotations
Aspect: molecular function
Evidence codes: IEA electronic annotation

Genes annotated directly (1):
- DDC: enables, IEA

GO term: 5-hydroxy-L-tryptophan decarboxylase activity
Catalysis of the reaction: 5-hydroxy-L-tryptophan + H+ = CO2 + serotonin.
Identifier: GO:0036467
Parent terms: is a aromatic-L-amino-acid decarboxylase activity
